# ZNF205 (zinc finger protein 205)

Organism: Homo sapiens
Source: ChEA3 tissue library, other lower GI
Content: genes co-expressed with the factor in samples of this tissue

Co-expressed genes (300):
PPP1R9B, RHOBTB2, E2F4, PINK1, BAHD1, POLDIP2, H3P4, SH3BP1, NEURL4, TSPEAR, SKOR1, NKX2-2, SLX1A, RP11-96C23.11, PCBP2, TRPM5, FIGNL2, FBP2, SPNS3, RPS9P1, STAC3, MAZ, VPS11, IDI2, GFER,
SIGLEC22P, LBX2, MYH2, IFITM4P, C6orf47, TLX1, CAPN5, RP11-274B21.12, FAM27B, KDM8, OS9, AC213203.1, FAM25G, KRTAP5-2, MYH1, ABHD16A, MYADML2, SULT1A4, RP11-425L10.1, CDRT15P1, XXBAC-BPG181B23.6, RP11-141C7.2, RAB1B, GIMD1, IFNWP19,
TMEM238L, SULT1A1, GREP1, RP11-250H24.2, PDXDC1, PFN1P9, SULT1A3, RP13-726E6.2, CALML3, RP11-77K12.5, KRT89P, RPL12P14, CMTM2, OVCA2, STRIP1, AC090958.5, AC093724.2, C3orf86P, MALL, ZBTB45P1, HNRNPA1P33, AP003419.11, RP11-403P17.5, RP11-1036E20.7, SIGLEC17P,
NAA60, PTCHD3P1, RP11-64D22.5, C5orf67, CYP4F25P, BPHL, C20orf204, AC023908.1, PGAM2, PFN1P8, GAPDHS, R3HDM2, RP11-505K9.4, SPDYE2B, PFN1P3, NBPF4, SVIL2P, AC010642.2, RP11-392E22.5, RP11-690I21.3, CYP4F23P, ENPP7P3, RP11-723O4.3, CCL27, REP15,
NBPF7P, RP11-123K3.4, CPLX3, OR5BA1P, XKR7, ACTN3, ENPP7P7, NUP210P3, RP11-141C7.5, NBPF6, FOXC2, CPSF1P1, SNX18P2, RP11-69H7.2, HMGN2P47, AC005779.2, AC055876.1, SEC16B, AC027682.1, CEACAM20, RPL23AP1, AC073464.7, WFIKKN2, HCG9P5, IDSP1,
ALX3, MT1CP, ANTXRL, OVOL1, FAM238B, RP11-17M15.2, FLVCR2, RP3-465N24.5, MOXD2P, RP13-210D15.9, NUTM2A, ZNF710, MS4A15, TRGV4, PTMAP4, PFN1P10, RBMY2EP, RAB44, RP11-474N8.9, RFPL1, TRBV27, RP11-157L3.6, CTXN2, FAM187B2P, RP5-875O13.7,
PTMAP2, ANTXRLP1, SLC25A24P1, RBMY2TP, OR10Y1P, RP4-803A2.2, RP11-586K12.13, PFN1P4, ST3GAL1P1, RP11-23J9.6, GS1-600G8.4, CDK5R2, AC096579.13, VENTXP6, RP11-404P21.9, API5P2, RP11-440I14.4, GPR79P, CH17-478G19.2, PPP1R2P1, AKR1C8, RP11-508N22.9, RP11-343C2.9, RP11-481L19.3, ZBTB32,
RP11-15B24.3, TMEM247, HSFY2, CHRM1, TRGV3, SLC6A21P, NIPA2P1, LILRP2, FAM25A, NME2P1, MROH3P, AC025263.3, BMS1P7, FADS2B, DEFB131A, CDK3, TRBV11-1, PDZK1P1, RP11-481L19.2, RP11-23J9.3, HTR3E, FOXD3, AC007228.8, TRGV1, BMS1P21,
RP11-12A20.11, PRAC2, GOLGA7B, RP11-1223D19.2, AC130709.1, RP11-741G21.1, PFN1P6, RP4-614O4.11, FAM74A3, PHB1P8, LRRC77P, GS1-259H13.13, RP5-875O13.6, RP11-84A14.6, RP11-478C6.2, RP11-274B21.2, OR8B1P, RP1-172N19.1, BEND3P3, NBPF5P, AC114737.3, RP11-403I13.9, ACR, XX-FW81066F1.2, CICP4,
RP11-885B4.2, IGKJ2, RP11-214K3.25, HCG22, HMGN2P20, ENPP7P2, LY6D, DNMT3L, SLC25A24P2, RP5-1059H15.1, CSPG4P13, AP005242.1, RP11-106M3.2, LGALS9B, ATXN3L, RP11-382B18.5, ABCB1, RP11-12A20.13, PIK3R6, RP11-536C10.20, BP-2171C21.2, PKD1L3, RP1-302G2.5, RP11-433C9.3, RP3-370M22.8,
LY6L, RP11-58C22.1, GLUD1P6, RBBP4P1, SERPINA15P, RP11-193F5.4, CTC-295J13.3, RP11-402G3.5, ALPP, RP5-937E21.8, RP11-529I21.2, MT1DP, CTD-2547E10.6, CTD-2575K13.6, RP11-231C14.6, RP11-345F18.1, HNRNPA1P7, RP11-495P10.9, TRGV5, CTD-2134P3.2, RP11-100G15.12, RPS21P4, PAGE5, BMS1P3, AC243587.1,
HMGN2P5, SPDYE18, RP11-454P7.3, RP11-40F6.1, RP11-6L6.2, DEFB109B, SIGLEC6, OR5BK1P, KRT73, OR8T1P, HMGN2P28, PGBD4P3, MRPS6P2, SLC37A4, OR5BT1P, AP1B1P1, CALR4P, CDRT15, HCG27, UBE2L2, SPTLC1P1, IMPA1P1, AP002884.2, CCDC179, RP11-756A22.7
